# Oculopharyngeal muscular dystrophy

Organism: Homo sapiens
Source: Enrichr library Rare Diseases AutoRIF Gene Lists
Set type: genes associated with a disease
Resource: https://amp.pharm.mssm.edu/geneshot/

Genes (103):
- DMKN (dermokine)
- CIC (capicua transcriptional repressor)
- AIRE (autoimmune regulator)
- FBXO32 (F-box protein 32)
- CPM (carboxypeptidase M)
- OPTN (optineurin)
- LDLR (low density lipoprotein receptor)
- RYR2 (ryanodine receptor 2)
- RYR3 (ryanodine receptor 3)
- GCG (glucagon)
- FES (FES proto-oncogene, tyrosine kinase)
- HNRNPA2B1 (heterogeneous nuclear ribonucleoprotein A2/B1)
- XIAP (X-linked inhibitor of apoptosis)
- PAX3 (paired box 3)
- GRN (granulin precursor)
- HSPB1 (heat shock protein family B (small) member 1)
- PRMT1 (protein arginine methyltransferase 1)
- SP2 (Sp2 transcription factor)
- CASP9 (caspase 9)
- MYF5 (myogenic factor 5)
- MTM1 (myotubularin 1)
- TNF (tumor necrosis factor)
- HBB (hemoglobin subunit beta)
- TYR (tyrosinase)
- S100P (S100 calcium binding protein P)
- MYOG (myogenin)
- PAIP1 (poly(A) binding protein interacting protein 1)
- MOS (MOS proto-oncogene, serine/threonine kinase)
- PABPC3 (poly(A) binding protein cytoplasmic 3)
- CASP3 (caspase 3)
- DNAJB6 (DnaJ heat shock protein family (Hsp40) member B6)
- PCOLCE (procollagen C-endopeptidase enhancer)
- FKBP1A (FKBP prolyl isomerase 1A)
- CCR4 (C-C motif chemokine receptor 4)
- FUS (FUS DNA/RNA binding protein)
- TNN (tenascin N)
- MARCO (macrophage receptor with collagenous structure)
- PDXK (pyridoxal kinase)
- MSC (musculin)
- PABPN1 (poly(A) binding protein nuclear 1)
- HEXA (hexosaminidase subunit alpha)
- SIX5 (SIX homeobox 5)
- SKI (SKI proto-oncogene)
- BCL2 (BCL2 apoptosis regulator)
- OMD (osteomodulin)
- HP (haptoglobin)
- DNAJB1 (DnaJ heat shock protein family (Hsp40) member B1)
- MLF1 (myeloid leukemia factor 1)
- PRC1 (protein regulator of cytokinesis 1)
- PPIE (peptidylprolyl isomerase E)
- PMAIP1 (phorbol-12-myristate-13-acetate-induced protein 1)
- DMD (dystrophin)
- FMR1 (fragile X messenger ribonucleoprotein 1)
- CSTF2 (cleavage stimulation factor subunit 2)
- ERG (ETS transcription factor ERG)
- GCA (grancalcin)
- GNE (glucosamine (UDP-N-acetyl)-2-epimerase/N-acetylmannosamine kinase)
- BAX (BCL2 associated X, apoptosis regulator)
- MMUT (methylmalonyl-CoA mutase)
- MFF (mitochondrial fission factor)
- PAH (phenylalanine hydroxylase)
- C2 (complement C2)
- TCF7L2 (transcription factor 7 like 2)
- SRSF10 (serine and arginine rich splicing factor 10)
- BBC3 (BCL2 binding component 3)
- SOD1 (superoxide dismutase 1)
- MATR3 (matrin 3)
- SIRT1 (sirtuin 1)
- PAX7 (paired box 7)
- FAH (fumarylacetoacetate hydrolase)
- MYH7 (myosin heavy chain 7)
- STAR (steroidogenic acute regulatory protein)
- NRL (neural retina leucine zipper)
- STUB1 (STIP1 homology and U-box containing protein 1)
- PRKN (parkin RBR E3 ubiquitin protein ligase)
- LAMP2 (lysosome associated membrane protein 2)
- TPM3 (tropomyosin 3)
- TNNT3 (troponin T3, fast skeletal type)
- PRMT3 (protein arginine methyltransferase 3)
- LPL (lipoprotein lipase)
- NR2E3 (nuclear receptor subfamily 2 group E member 3)
- SNW1 (SNW domain containing 1)
- SCD (stearoyl-CoA desaturase)
- MYH6 (myosin heavy chain 6)
- PTGS2 (prostaglandin-endoperoxide synthase 2)
- DSE (dermatan sulfate epimerase)
- ADM (adrenomedullin)
- VCP (valosin containing protein)
- ATXN3 (ataxin 3)
- EFS (embryonal Fyn-associated substrate)
- SRSF2 (serine and arginine rich splicing factor 2)
- HTT (huntingtin)
- EEF1A1 (eukaryotic translation elongation factor 1 alpha 1)
- HSPH1 (heat shock protein family H (Hsp110) member 1)
- CHAD (chondroadherin)
- FOXP3 (forkhead box P3)
- ARIH2 (ariadne RBR E3 ubiquitin protein ligase 2)
- HMGB2 (high mobility group box 2)
- SACS (sacsin molecular chaperone)
- CASP8 (caspase 8)
- RYR1 (ryanodine receptor 1)
- CFTR (CF transmembrane conductance regulator)
- C7 (complement C7)
